# developmental and epileptic encephalopathy 102

Organism: Xenopus laevis
Source: Alliance of Genome Resources disease annotations
Evidence codes: IEA electronic annotation

A developmental and epileptic encephalopathy characterized by global developmental delay and severe to profoundly impaired intellectual development with inability to walk or speak that has material basis in homozygous or compound heterozygous mutations in the SLC38A3 gene on chromosome 3p21.

Associated genes (2):
- slc38a3.L (solute carrier family 38 member 3 L homeolog): implicated via orthology, IEA based on SLC38A3 (Hsa)
- slc38a3.S (solute carrier family 38 member 3 S homeolog): implicated via orthology, IEA based on SLC38A3 (Hsa)

Identifier: DOID:0070388
Synonyms: DEE102; early infantile epileptic encephalopathy 102
Parent terms: is a autosomal recessive disease; is a developmental and epileptic encephalopathy
